Disease: rhabdoid cancer
Species: Drosophila melanogaster
Database: Alliance of Genome Resources disease annotations
Description: A childhood kidney neoplasm that is located in the kidney, liver, muscle, heart, lung, soft tissues, skin and central nervous system.
Identifier: DOID:3672
Synonyms: malignant rhabdoid tumour; rhabdoid sarcoma; rhabdoid tumor; rhabdoid tumors
Parent terms: is a childhood kidney cancer; is a Complex and Mixed Neoplasms
Child terms with annotated genes: atypical teratoid rhabdoid tumor (2)
Evidence codes: IEA electronic annotation

Associated genes (2):
- Myc (Myc): marker via orthology, IEA based on MYC (Hsa)
- Snr1 (Snf5-related 1): implicated, CEA (P{TRiP.HMS00363}unspecified) PMID:27923836; CEA (P{UAS-p35.H}unspecified|P{TRiP.HMS00363}unspecified) PMID:27923836; CEA (P{UAS-p35.H}unspecified|P{GD4140}unspecified) PMID:27923836 | implicated via orthology, IEA based on SMARCB1 (Hsa)

Further genes annotated to more specific terms (1):
- dally (division abnormally delayed)
